Organism: Homo sapiens
Source: Probes & Drugs

Targets (9):
- F10 (coagulation factor X): biochemical pActivity 7.35
- F11 (coagulation factor XI): biochemical pActivity 7.75
- F2 (coagulation factor II, thrombin): biochemical pActivity 5.77
- KLKB1 (kallikrein B1): biochemical pActivity 10.72
- PLG (plasminogen): biochemical pActivity 8.66
- PROC (protein C, inactivator of coagulation factors Va and VIIIa): biochemical pActivity 9.34
- PRSS1 (serine protease 1): biochemical pActivity 8.44
- PRSS2 (serine protease 2): biochemical pActivity 8.44
- PRSS3 (serine protease 3): biochemical pActivity 8.44

Compound: MDCO-2010
